Organism: Mus musculus
Source: miEAA, miRTarBase mature

microRNAs (6):
mmu-miR-758-3p mmu-miR-149-5p mmu-miR-24-3p mmu-miR-329-3p mmu-let-7b-5p mmu-miR-362-3p

microRNA set: Bahcc1
